Organism: Homo sapiens
Source: Enrichr library Jensen TISSUES (part 2 of 2)
Set type: genes or proteins expressed in a tissue or cell type
Resource: http://tissues.jensenlab.org/

Genes, continued:
ACTR10, MPST, PSMD3, NUDT4, TMEM43, HSPA13, MRPS23, MDH2, KIF13A, PTDSS1, WIPI2, TPM4, CSTPP1, MED17, FLNB, SLC6A17, CEBPG, COX4I1, FBXO28, ARFIP2, LDOC1, HCFC1R1, TNPO2, KHSRP, MCUR1,
NETO2, MCCD1, PPM1G, PPP6R3, DCAF4L1, MAPK14, STOX1, PRADC1, RBM6, SEMA4B, CPSF6, RGS6, DHRS3, DNAJC10, TARS1, RPS19, VAPB, TMEM230, ATP6V0B, LSM3, PTTG1IP, SH3BGRL3, TAF15, MYCBP2, BLOC1S1,
MCTP1, SCAF8, P4HA2, ZNF595, PEPD, TMED2, ITGAV, RPS15, C22orf23, HSPA9, MLEC, RGS22, CDK10, ACSL3, SEMA4C, ACP1, VRK2, SOCS3, KHDRBS1, NDFIP1, YWHAQ, AKTIP, PTPN12, PHC1, TSC22D3,
SHMT2, CIAPIN1, SH3BGRL, SIK1, FLII, VCP, CTNNAL1, IPO5, CSNK1D, PCID2, PNPLA6, U2AF2, CGAS, ANKS1A, SKA2, PDCD5, TCEAL3, KRT17, TRIM8, NSMCE4A, DNMT1, WSB2, OAZ1, MTREX, RTN3,
RBMX2, GLRX5, GSK3B, SETD5, PCNP, CRYL1, LSM7, CSGALNACT2, NDUFS4, RERG, CSK, RPL26L1, NFIL3, C1orf56, XBP1, SYT14, PLCXD1, ZFYVE21, RAB11A, MID1IP1, NOAZFP, C1QBP, CCNG1, LGALS3, COPS3,
MRPL9, BTBD1, PROCR, C11orf58, ALAS1, C15orf61, CWC22, UTP18, FNDC3B, ZC3H6, ASMTL, METTL14, KCNS1, MYO10, ADI1, RSRP1, SH3GLB1, CCDC90B, EMP1, KAT8, METTL21A, PARP1, SUPT16H, SND1, DSC3,
PIN4, SPNS1, BRMS1L, UBE2V2, KPNA1, NUDT9, AHNAK2, ETFA, RCN2, CAMLG, RANGAP1, OVOL3, CANX, ITPRID2, PDHA1, ADAMTS1, WDR82, POP7, ZNF678, ERF, ADIRF, RAB4BP, FAT4, RPL15, LMBRD1,
FBXO9, AK5, RPS7, METTL9, PFKL, MGST2, ADSL, DNM1L, MOB3B, NUDT15, RAB7A, CLDN7, STX8, MYG1, SPINT1, IER3, ME2, CPSF7, ARHGAP29, AGFG1, AIP, IFT80, FNBP1L, FAHD2B, COPS8,
NUCKS1, SRP9, PTGES3, TNFRSF21, TMEM123, IRS2, DAZAP2, SLC1A5, FLNA, YIPF5, CYP4F12, ATP6V1G1, EXOSC8, SCO1, RBMS3, COG8, PIGF, NMRK1, ZNF605, LRRC58, CHID1, CSNK1G3, OLA1, FAM174A, SMDT1,
PYGO1, ARK2N, PHF5A, CD99, CEP85L, FAM149B1, DHX15, LRP8, THAP12, NFIC, EFNA1, CCT7, AK7, GTF2B, EIF3M, FAH, PARK7, CD58, EML4, CABIN1, PUM1, PSMA7, SPRY1, SLC39A6, CHCHD3,
NUCB2, FLRT3, RCC1L, SAPCD1, SETD9, TMX3, TOMM20, MTRFR, ENO1, CDK5RAP3, CLDN15, EIF4A3, ITPK1, ZNF565, SETDB1, MAPK13, MTDH, ARHGEF12, ARID1A, ZNF593, NUP50, CPTP, PLEC, TCF25, HADH,
GNAQ, DNAJC2, GPN1, CNPY3, PLEKHM2, STN1, UBXN6, FRG1, ADAM32, TBCA, RTN4, MCC, UBE2S, CSF1R, HERC4, NDUFS7, DCTPP1, PSMB1, GOLGA7, TARDBP, UXS1, LYRM1, GRN, RPS29, NOP16,
FHL1, ZNRF2, R3HDM1, PCDH12, GPBP1L1, NIPSNAP1, RAB5A, KAZN, MYO1B, SRSF4, ZNF217, YTHDF2, PKP3, MREG, RPL14, GPC5, NAA38, MCM6, PRMT1, TBC1D14, TCF7L1, RABL3, SEC63, RSPO2, PRPF4,
GH2, PAFAH1B3, CHPF, TMEM184C, CXCL8, IFI30, SLC30A1, DRC2, NCKIPSD, UROD, CYBA, NUP88, GCSH, PNKP, FDX1, CD164, PSMB7, IPO4, MAGEH1, DDX18, LTBP2, NUP43, CAMSAP2, EVA1A, EIF3L,
TRIR, CCDC110, TMC6, GJA1, MARCKS, ZNF526, ACOT7, CIDEB, TET2, APRT, MARK3, DOCK9, NLGN1, SPTLC3, MRPS10, RFTN1, PPM1K, BBS2, COX7B, ABHD18, ZNF28, PRKCSH, ZNF354C, MCTS1, GMNN,
CMSS1, CDYL, ACSL1, GNG5B, XPO7, TECR, UTP14A, COMMD10, SLC47A2, POLE3, DDT, PGM1, FAM222B, SUMO4, NDUFB1, NAB2, CYB5A, GNAI1, PRAF2, MT-ND6, MBOAT2, MEAF6, TCEANC2, DNAJC7, STK26,
LAMB3, COPZ1, NARS2, PARL, GTPBP8, GM2A, TOP1, SPINK4, EIF6, CD109, PAN3, PA2G4, NAALADL2, RMDN3, SNRNP40, UBQLN2, GLIPR1, SLC35A4, TCF20, SLC24A4, ZFP64, GCOM1, UQCC2, UBA2, NOSIP,
NRBF2, CLEC4F, CDH13, ARPP19, LIPJ, NEK7, CEP57L1, SPTBN1, UBA3, AMIGO2, GUCY1A1, KLHL9, ZNF823, PTGER4, DBNDD2, HEATR1, EIF1AX, FBL, CCNC, TSC1, MYL12A, PTCHD3, SPOP, MRPL50, PLOD1,
SCAP, SERINC1, PLEKHH2, CLDND1, PSMC2, VAMP3, CSTF2, DDAH2, CLP1, SFSWAP, PPP3CB, NIBAN1, CAPS2, ELOC, RHNO1, EBNA1BP2, YEATS2, CCT6A, ACTN1, SNX25, IRGQ, GET4, JAG2, PIGP, CYC1,
COPS9, TMEM243, SNUPN, SNRPD1, RPS28, HECA, CSTB, RSPH10B, RFTN2, NPR1, TEX261, SSR4, LPXN, SNU13, FAM50A, MSRB1, PLEKHJ1, CES2, ERG28, BMS1, SREK1, M6PR, TFAP2A, PLAU, GLRX2,
FAM156A, RND3, MIEN1, CAPN1, TOMM22, PUM2, EPRS1, RBM39, OAS3, MRS2, PAM, RPA2, TSPO, HEXB, KDM5B, ANAPC5, MRPL18, NXPE1, PGAP2, VPS4A, NAAA, MYH14, ITCH, ZFAND6, ADIPOR1,
HDHD5, GNAI2, RPL36AL, PSAT1, LPCAT4, NR2F6, UBP1, TM9SF1, MRPL13, CPAP, ANXA7, GLRX, RUFY1, PHPT1, KYNU, KRTAP4-2, RALBP1, WAC, EZR, SRSF3, SEPTIN5, DUSP4, SLK, SPATA31G1, NDUFS6,
LSR, HSPA1A, MPV17, ZFAND2B, NDUFA13, INTS13, S100A13, BCLAF1, BCAP31, NHERF1, VIRMA, TMED9, ELK3, MRPS18A, SACK1B, DNAJB6, DPH1, SUZ12, CALM1, RHEB, TICAM2, ZFAND3, UGGT2, ARV1, HMGCS1,
PPP4C, GID8, AHSA1, ASH2L, RPS19BP1, ENOSF1, LBX2, PSME1, ADAM9, CHURC1-FNTB, CORO1C, SEC23A, AP1S1, ZMPSTE24, NDUFAF4, TMEM70, MYL6, NKTR, CYBC1, NDUFB2, ADK, SARAF, CHMP4A, PES1, MAP1LC3B,
EFNB2, SOX15, DHX30, NCLN, MRPL17, CTNNB1, S100A8, DGUOK, ARPC2, VPS36, RGS2, UXT, GTF2F1, RAB4A, SUMF2, TRIB3, WDR26, ZSWIM5, AKR1C3, TUBA1A, USP14, FAM133A, CDKN1B, UAP1, H2BC26,
YKT6, PRNP, CENPS-CORT, TBCB, DARS1, USP47, RICTOR, SATB1, CNTNAP1, SYN1, YDJC, PWP1, GTF2H1, PDIA3, BAZ2A, SDHC, TBL1XR1, TIMM9, MRPL23, ARHGAP18, TIGD5, EEF1E1, IL22RA2, KDM1B, QKI,
C1orf87, PIP4K2B, CRYZ, POM121, PTPRA, ZFC3H1, HOXC13, TRA2B, CD44, RPS27A, MGST1, RPL38, SEC61G, AGO2, SRP54, ZNHIT3, RRAGC, STEAP3, PHLDB2, TMEM14A, SPHAR, LPGAT1, RNF115, SNRNP27, PTPRK,
LSS, FAM193B, SANBR, ZFP69, MAPK1IP1L, SYCP3, PAPOLA, ACADS, RAB3GAP1, IQCC, BTF3L4, RABGAP1, PAK1IP1, HYAL2, IL1B, PEF1, ZFAND1, MACROH2A2, NIFK, MDH1, AHCYL1, MSANTD3-TMEFF1, MOB1A, CUBN, PNRC2,
NOL4L, MPHOSPH10, GLS2, JMJD6, GABARAP, EIF2B2, USO1, KPNA6, CD151, MFSD2A, CEP57, EIF2AK1, CTNNBIP1, BROX, CAVIN1, DLD, GRB2, CDK5RAP1, GPI, GNL1, CERKL, IL6ST, TMEM50B, RAP1B, ELAC2,
AAMDC, LCN8, NAGK, ATP5F1E, RPF1, CCDC157, PI4KA, GGPS1, EIF2S1, ATG2A, MIS18BP1, CD46, NUPR1, ACTR1B, MCL1, ALDH9A1, C19orf33, CHRNB2, USB1, ENAH, UBE3A, UBE2J1, PDLIM2, SERPINF1, KIRREL2,
CASP8, SNRPF, PPHLN1, RAB35, DYNC2I2, DDX5, MRFAP1L1, HBEGF, BTNL3, CLPX, NME4, ROGDI, MAP3K12, UBE4B, SETD3, DSP, RNF138, DOCK11, GDPD1, TRIM27, IDH2, DSCR4, ZNF410, UBE2A, HNRNPA0,
RCOR1, PRSS48, TCP1, FUZ, BCL11A, RAD23B, POTEF, DESI2, SLC26A7, KCNJ15, MLX, ZNF75A, YPEL5, CREB3, LSG1, DCXR, ZIM3, KCMF1, LIMS1, KDSR, EPB41L5, ITPA, RPS11, NCBP2, NIPAL1,
SUN2, RRM1, COMMD8, YARS1, MRPS33, SLC39A13, BCL7B, MEA1, LANCL1, GCN1, MRPL45, BBS1, TAP1, ISL2, CTSV, MRPL52, CA12, SZRD1, PANX1, DDX19B, MTA1, EXOSC10, CDCA4, DAZAP1, DCTD,
NDUFB3, PRPF31, DLG5, CTTN, MRPL57, HMGCL, LDLR, INO80B, PSMA2, IFI35, STARD7, ILKAP, TM4SF1, NUAK1, DHFR, NMT1, EPS8L2, SEC13, WNK1, SPPL2A, SLPI, VEGFA, RRM2, GGA1, SDHAF1,
KRT6A, YIPF1, MIPOL1, DYNC1H1, NDUFAB1, BRD3, CRCP, UBE2L6, CEP20, FTO, H2AZ2, RRS1, ANAPC10, FOSL1, SF3B1, RNF11, CSTF3, OSTF1, PDAP1, CLCC1, ATOX1, GORASP2, CAV2, ZFP36, BAG6,
CDH1, ZNF7, RPL27, PCMT1, PDCD11, NT5E, RAB10, CCDC18, PDGFC, DHX29, PER3, TAF9, ZC3H11A, KPNA2, KAT6A, DSTN, MLF2, HNRNPR, GRTP1, TNIP2, NOLC1, PRPF8, SENP3, ABCA5, NUDT21,
PYGO2, SCD, NDUFAF3, RABGGTA, AMT, FJX1, SLC25A4, JPT1, HOMER3, BCAT2, FN1, RDH11, SAFB2, CUL4A, NDUFS8, FERD3L, CCNY, PSMD9, CTNS, UTP14C, NQO2, MAP2K1, ETHE1, COPS2, FOXJ2,
AK4, FTH1, USP7, PHB1, ZNF75D, RPS14, OCSTAMP, ENTPD6, TFPI2, ALDOC, GSTP1, SAP18, LRP10, H2BC12, C1orf35, GUCA2A, COL28A1, ARL4C, SRRT, AARS1, CYB561D1, TCERG1, KEAP1, XRCC6, RSAD1,
BTG2, ANAPC13, CEP15, CELF4, DPM3, TTI1, MYCBPAP, PITPNB, RPS26, TUBB, POLDIP3, HMGB3, GARS1, TMED5, LAMTOR1, BIVM, PRDX2, RBM10, CIMIP2A, PPIH, KCTD1, UBQLN1, H2AX, NR2F2, BAG5,
ALDH3A1, KCNK1, DHCR24, JUNB, KRT10, UBE2G1, S100A2, EML2, GALNTL5, DNAJA2, BCL7C, HNRNPUL1, SRSF2, PLEKHA7, SERINC3, NOL7, MRPS25, BCAR3, PURA, MAP7D1, DPP9, PSMC4, GDI1, BRD4, PUS7,
SRPX, GLDN, OPTN, PLS3, LTAP1, ULK4, TIMM10, ENTREP3, IMPA1, UPK3B, STMN1, NUP210L, VTI1B, CCDC85B, EWSR1, NCOA7, RBCK1, ZDHHC8, MRPL40, GAS7, LPIN1, OS9, WASF2, ARHGEF1, VDAC1,
GLOD4, MTHFD1, NOTCH2, PSMD11, DRAM2, MGLL, GLG1, CTBP2, ARPC4, SLC2A3, AK2, ATP13A4, VEGFC, COXFA4, CSPP1, RGS18, CERS6, SHC1, WBP11, NAE1, IPO13, WARS1, CBX6, FABP5, PAIP1,
AP1S3, AKR1B1, CNBP, CDC23, RPS3, NMB, WDR43, CALM2, RPLP2, ATMIN, PNO1, GNAI3, C1QTNF6, CASZ1, LSMEM2, TIMM23B, NDUFC2, IFFO1, MFSD1, FBH1, CFAP97D1, NRIP1, SLC4A1, BAG1, GRB10,
NARF, MTHFD1L, C16orf78, TUBB6, UQCRC1, GNPDA1, GALNT18, ARHGEF4, HACD1, CEBPD, IWS1, CLTRN, COL16A1, ODC1, LRRIQ1, AP2S1, EHBP1, AFF1, LCMT1, HSP90B1, FST, BUD23, CHUK, CLIC1, TSLIG3A,
CASP6, ARPC5, EIF3CL, ZNF629, ANKRA2, RASEF, ATP5MG, AKIRIN2, TFPT, PPIE, MYL10, TPRKB, MANF, MTARC1, RGS3, TUBA4A, ENTR1, PIK3C2A, HTATIP2, MRPS18B, MYC, ZMIZ1, DMAC2, AFG2A, NOP53,
ITIH5, PNISR, TMEM68, LOC101060037, PPIL3, LIMS2, GMPS, PMPCA, COPS6, TM2D1, DHRSX, MRFAP1, ARHGAP17, SF3B3, MATR3, VRK1, SNAI2, QARS, PTGR1, UFC1, CRBN, ZNF281, PFKM, SETD7, SELENOW,
PHKB, SRSF9, TRIM16L, BFAR, HUWE1, COX5A, PFDN6, KLC1, B3GLCT, S100A5, COPE, GOLM2, SGIP1, MARK4, DYNC1I2, KLF10, COL4A5, CATSPERZ, YWHAB, DDX46, MFN1, CST3, ZDHHC6, NEDD8, MRPL3,
C6orf62, CHD4, DDB1, SPHK1, WDR83OS, ZBTB4, SPATA9, POLD1, E9PAM4, TRMT61A, SP3, RASAL3, POLR1C, PRPS2, ARHGDIB, PCBP4, SUGP2, DERA, ZNF76, DHX40, AQP3, GART, EIF3H, NFATC4, FOXA3,
TMEM140, RAB27A, CSMD3, CBFB, DDX17, UBXN1, DENND4B, RNF31, NPPA, BIRC6, TAF1D, LCLAT1, PRPS1, GON7, AGAP3, TRIOBP, PAM16, CHMP7, ZFP36L1, MXI1, SEMA3G, UBAC1, ARHGAP4, UBAP1, BEND5,
SKIC8, NCK2, PSMD4, ECHS1, BTG3, ATRNL1, NUP93, DLAT, UPF3A, ALKBH5, MND1, PRDX4, LSM12, DUSP7, ZNF791, STXBP1, USP32, PPP1R3B, ANKHD1, RNF114, BSDC1, ACOT9, SLF1, ERP29, FAM111B,
MYOF, SEL1L, SOWAHC, TP53I3, IQGAP3, IDH1, ASIC4, SLC25A44, IRF2BPL, MTOR, CDH3, TMIE, BTBD2, DCTN3, MTFR1, HMGA2, TIMM8B, DSG3, B3GNT1, EIF4H, CCDC117, ARL1, EIF3I, ERP44, ZGRF1,
POLR2L, PGRMC1, IRAK1, MRPL16, SULT4A1, MAPRE1, DBP, EBP, RNASEH2C, TMEM214, HLCS, CD6, PIANP, RRAS, RCC1, ACYP2, RERE, DEGS1, MRPS2, IFRD1, TADA3, USP1, SNRPG, GINM1, RNF5,
SMARCA4, POLR2E, TPI1, RIOK3, LYPLA2, BIRC2, ARFGAP3, TMEM41B, XKR8, PNRC1, MON1A, SUPT4H1, YIPF3, FBXW8, SACM1L, BLVRB, PLK2, MIF, LRRC59, RHOQ, CDK16, MORF4L1, CEP104, CAV1, ANGEL1,
TMEM128, ERGIC3, TSPAN4, THAP7, MICB, CS, LONP1, MRPL19, MRPL2, BRPF1, RPL11, SMARCB1, RRAS2, PLEKHG5, SARNP, KLF2, RASA1, ANAPC11, NOTCH1, ARHGAP35, DYDC1, ABI3BP, DDX3X, HECTD1, HMOX2,
POLR2F, NANS, PSMG2, ECE1, SPARC, NDST1, MTERF3, PCCB, IDH3B, CPNE3, DUT, MAGOH, NPB, RBM22, SCYL2, TLCD3B, GALNT11, TMEM184B, ZNF444, ANKRD35, MELK, MTCH1, RFC4, RBM3, ARID5B,
DHRS4, NDUFB6, FOXK2, NXN, ATF1, NPM3, WDR55, CHST15, FAM174C, ZNF607, AGL, CNOT1, NOM1, GEMIN6, WBP2, MICA, P4HTM, DIMT1, PATJ, SEM1, AS3MT, SNAPC1, CDC20, FOLR1, EBAG9,
A1CF, GDF11, MRPS35, EIF4E2, PFKP, ADAMTS19, GSPT1, RPS24, ARFGEF2, MT3, MAX, NSMCE3, SRP19, UTP11, UBC, AADAT, CDK11A, PDCD6, TDRD9, SMARCC2, NUP107, BASP1, CHERP, RING1, NPRL2,
MTX1, EIF2S2, DGKD, LONP2, SEC11A, CDC123, SC5D, SLC75A1, RBIS, RNF44, CD59, MRPS34, PI4KB, MYO7B, CD320, ADCY5, EGFLAM, PIH1D1, MYH9, PRPF38A, HBS1L, HNRNPA2B1, HNRNPH2, MAGI3, NDUFB4,
TAB2, KCTD7, RPS5, MAGED1, CKAP4, SLC25A20, FLYWCH2, SLC25A5, GPX3, ZRANB2, SEC16A, WDR3, UBE2C, CNPY2, UBE2N, FUNDC1, RAI14, ASB8, PUF60, SPDYA, ZNF207, GRPEL1, ZNF624, ADIPOR2, VWA1,
CHAC2, TMED10, R3HCC1, SLC22A9, VPS25, ATP5F1D, CENPL, RNF130, PKHD1L1, TAX1BP1, IL18BP, XPNPEP3, PIGC, NCOR2, ARPC3, FANK1, TPR, PRPF19, NAA15, AATF, TNFAIP3, IQGAP1, SMG5, ALDH3A2, MARS1,
SUGCT, MAP3K7, KRR1, MRPS28, PPM1A, MYD88, HIF1A, CAT, DUSP5, AP3B1, SHLD2, ETV3, FKBP1C, SAR1B, SNRPE, GRHPR, DNAI3, DYNC1LI1, COX6C, LAMTOR2, ITM2C, RUVBL2, TARS2, AHCY, UNC50,
COX17, SART3, SNAP29, NDUFS2, ZNHIT1, COL7A1, ACSL4, ZNF680, ATP5F1A, GYS1, CLK1, F3, ERCC1, IGBP1, CCDC47, PSMG1, SRPK2, CAMKK2, LHX8, DGAT2L6, ZBTB22, ZNF768, RNH1, CPT1A, PELO,
UBE3D, RPL41, THOC5, FKBP1A, CHMP1A, SAMM50, TGFBR2, GLT8D1, CAP1, ZSCAN29, FGD1, TAMALIN, ZNF326, FKBP4, SPOCK1, UQCRB, JUND, PCDH10, UBAP2L, RPL35A, PTPRF, TWF2, JAK1, ECM2, DAAM1,
MRPL39, ELMOD2, TFRC, SDHAF4, ZBED5, CARM1, HS6ST2, MRPL37, ACAT2, TBL2, EDEM1, DYNLL1, SMN1, RELA, STAMBP, SPG21, COG6, ARK2C, ZNF704, TST, CDC42SE2, FADS2, LENG1, GSN, KIF1C,
KHDRBS2, SERPINB12, OXCT1, CCT8, ZFP36L2, GCLC, SUB1, GALNT1, TMEM165, PPIL4, APOL2, KATNIP, NDUFAF5, NCKAP1, RPL23, RNF4, POLR2H, DPM2, CD2BP2, GRAMD2A, FGFR3, APEH, RPL10A, RAP1A, NDUFV2,
RPS17, BRD9, ORC4, BRWD3, ISCU, TMCO1, OSTM1, TBPL1, NXPH3, TMEM14B, CETN3, RBM42, GPN3, ATP2B4, ACTR6, CFAP300, SLC35D2, WDR6, HDAC2, MTMR6, ATP8A2, SSB, DXO, ATP6V0E1, TAPBP,
TXN2, REV1, GPBP1, USP5, SNX32, CDC42, ZNF428, WDR45, WDR73, CRTC3, LIME1, PRDM4, ARMCX3, PLOD2, TBKBP1, SUSD6, REM1, CDRT15, RPA1, PLPPR2, EHD2, MAD2L1, TATDN2, ARL8B, BCOR,
ACAP2, IMMT, EML6, BUD31, IER3IP1, BTBD16, CYB5R3, RPL39, SAMD11, ARL2BP, JTB, CSRP2, ZNF30, TMED1, POGZ, DRAP1, SLC25A24, ANKRD31, WLS, ATAD1, JMJD1C, CFB, VBP1, DESI1, FGFBP1,
KPNA3, WDFY1, DCTN5, PFN2, SEC62, GRIPAP1, LGALS3BP, AP1B1, ARVCF, ATP6V0D1, KIF21A, TOB1, TAF6, THOC3, TPM1, GHITM, TFDP2, ELAVL3, TSC22D4, RO60, USP39, NOP10, PRCP, KLF16, MED28,
PRDX5, FSTL1, MAD2L2, TBC1D8, DCAF7, RSPH6A, SCN1B, LTBR, ARHGAP1, FKBP15, THOC2, CCDC25, DOCK5, RALB, IMMP2L, NIT2, MMP2, PPP2R5D, MAP1B, ZFAND5, ST14, PPIB, LRRC39, NPEPL1, RANBP1,
TRIP13, ZNF563, MAT2A, VTI1A, CENPU, TDP2, PPP1R13L, RAB3GAP2, SH3RF2, DCTN6, ENTPD3, RDX, DTD2, POP4, SCAND3, MMP19, KLF14, MTIF2, TMEM131, SDHD, TJP2, UCHL1, PYGB, BAK1, KANSL1L,
LIMA1, HNRNPA3, NT5DC2, EIF4A1, WDR47, XRCC5, CDC50A, UPP1, AARS2, EXOC3L2, ARF4, TLE5, MIIP, C1orf122, PRKAR2A, CMPK1, ZDHHC7, GNA14, USP25, DDX50, PICALM, KIFBP, PHB2, FOXN3, SIAH2,
AQR, SLCO4C1, UROS, PIR, LEMD3, IARS2, KRT15, ASAH1, TOMM7, RPN1, FERMT1, ENSA, CCDC8, SYT4, VPS28, RPL17-C18orf32, SLC71A2, ITGAL, MBNL1, NCAPG2, AKR7A2, IL18, ACIN1, VPS52, COMMD3,
CCND3, SAT1, SLC9A7, EMC6, SDHB, VDAC2, CMTR1, GGH, PPP1R2, NUCLEOLIN, LARP7, FAM3C, SNRPB, DENND10, RTBDN, UFM1, MED13, SNRNP48, CHMP2B, KRT14, RIBC1, TIGD7, NDEL1, ICE1, CNTRL,
TMEM222, METTL15, MAPKAPK3, YTHDF1, RETREG2, CTSA, ANKRD27, TRAPPC14, COQ2, SPRR1B, SINHCAF, IGSF5, ATP2A2, DRC4, ADRB2, ILK, PSME2, HK2, BMP1, ZNF83, PSMD5, CTR9, TP63, MAB21L4, TRIM63,
POMGNT1, AHNAK, CCNG2, FSCN1, PLAA, ZIC2, NAA10, DYNLT1, MARF1, SEC24B, MMS19, GLTP, DNTTIP1, SEC24A, KIAA1586, ATIC, ZNF384, HIGD1A, MPZL1, ECD, BZW1, HERPUD1, TMEM150A, ANKRD11, ELOVL5,
MR1, MFF, LEPROT, KDELR1, FADS1, CDKN1A, RBFOX2, CLEC18C, VMP1, ADAM17, SKP1, EFEMP1, SLC25A3, KLHL38, DIRC1, RPS13, SPATA20, DERL2, TXNDC17, MRPL33, F8A1, DHX36, RBM14, SERPINE1, MUC19,
TMEM45A, CASK, CALCOCO1, NFKBIA, GPX1, STK17A, DCBLD1, CKS1B, FDFT1, GALNT7, RAB22A, NRBP2, CDCP1, COMMD4, PITPNM1, MMP14, PPP1CB, TRPT1, TGM7, CLCN7, WIPF2, RPS18, NLRX1, YJU2B, UBE2F,
PUM3, CLK2, BICRA, SLC38A1, ST6GALNAC2, ZNF721, ELOF1, MYDGF, CFDP1, TIGAR, P2RY6, API5, FOXO4, PSMD12, ITGB1BP1, CYB5R5, KLF7, PPP1R14A, SSR1, C9orf85, RTL6, NCF2, DMWD, MPPED1, SRRM2,
FRMD5, PSMD8, LGR4, STX12, GSTK1, MEGF9, SULT1C3, RPL37A, SEC31A, CTDSP1, DNAJA1, SPATS2L, MAPK6, TTN, CLASRP, PSMD1, ZNF554, LIN28B, TRIB1, CALR, NPHP3, KAT2A, SF3B6, SNRNP200, POLR2B,
MRPS26, C11orf68, ZBED2, IRX3, RPS16, ZMYND11, UCMA, SERPINB6, NXT1, LRPPRC, JADE1, HTR6, ZNF91, SBF2, SMAGP, NAP1L1, GIGYF2, SORBS3, CDK2AP2, UBL4A, SSH1, EEIG1, CARS2, QNG1, COX11,
ABCC1, TOMM40, ITGA5, PGBD2, PSTK, ZNF579, POMP, BAZ1A, HSPA12B, TARS3, ARFGEF1, CCNB1IP1, PLA2G2C, ATP6V1F, GTF2I, SLC2A1, ADAM15, ZC3H7A, NAT9, SHISA5, ASAP1, SLC7A5, PLEKHG6, AKAP8, CHIC2,
SUMO1, FAM89B, ATOSB, NOTCH2NLA, MAGED2, TEAD3, ANP32A, EIF3F, TEX2, PAQR4, CRYBG3, GAS2L1, HINT1, SUGT1, SYVN1, QRICH1, ZDHHC19, MAP2K2, TK1, PRKRA, SAP30BP, MAPKAPK2, SEPTIN2, TOMM34, ADD3,
CYP2A7, SLC25A36, MET, PEX14, NRBP1, PLAUR, ZNF185, AMMECR1, CTNNBL1, TUFM, FOXJ3, HCCS, VPS4B, PLEKHB2, TBC1D10A, PRPSAP1, B2M, AKIRIN1, ASAP2, REC114, MRPL20, POU6F2, DMTN, HORMAD1, PRKCI,
MITF, TRAF7, SLCO6A1, PPP1R10, ZNF687, SMYD3, PRSS54, TMEM87A, GABPB2, PSMA3, SCRN1, PRDX1, FMN1, CRELD2, GDPD2, DDX49, SDC4, PSME4, NDUFA10, CANT1, INHBA, OR5T3, RFX5, XPO1, C1orf174,
SHANK2, SNX22, PDS5A, TMTC3, LAMP1, YIPF2, HDAC6, SNRPB2, CYP51A1, ATP5PB, RPL19, CUL5, LARP1, MAIP1, ANXA3, SLC17A8, B3GNT4, CHCT1, SUMO3, R3HDM4, SGSM2, PPIF, ZNF521, UBR4, FNTA,
NIT1, YME1L1, REXO2, PIGT, NAPA, PCK2, PLPBP, MACROD1, TBC1D9B, RPS27L, C1orf52, PHLDA3, SH3BP4, SCPEP1, CREB3L1, SRP72, ARMC10, SLC37A3, STAG2, BRI3, POLR2K, ECH1, KCNN4, LMBR1L, DERL1,
HNRNPDL, TACSTD2, DCUN1D5, AGT, RCHY1, LRRIQ3, TMEM135, FCF1, RAP1GDS1, ACTR3, TM9SF2, CDK7, UCHL5, EIF5A, CCZ1B, PLEK2, C14orf119, CLSTN1, PTP4A2, ANO8, C5orf15, FOXP1, SEC61B, DIAPH1, GOLGA3,
GABARAPL3, LARS1, BUB3, SAR1A, LUZP1, EIF3E, HSPH1, COMP, PJVK, CKAP5, TMEM208, RNF10, GALNTL6, AP3S1, IK, EEF1D, DGCR6, PDIA4, TIMM13, DDOST, CARD10, LSM1, PDIA5, EPS15, NSA2,
FBXL7, CRMP1, HAUS4, CTDSP2, VGLL4, COG5, PTBP1, FBXL3, ELF4, SLC12A7, RPS23, GOT1, FUCA1, RPL9, DMRTB1, TYK2, COX6A1, INAVA, RRP1B, UGDH, USP15, CHST9, DALRD3, PDE12, FSTL5,
C8orf33, USP10, GYG1, MRTO4, CNIH1, RPL37, LRP11, AMPD2, ATP5MK, LRRC8D, NDUFAF1, CSTA, WDR17, H4C3, GATAD2B, XPO5, PSMC5, SKIC3, MPHOSPH6, NDUFA7, USP3, BCL2L1, POLR1D, SFPQ, MFAP1,
AHSA2P, PRRT3, JPT2, CRIP2, C2orf69, KIAA1958, ATF4, PCBP2, RTCB, ANP32B, BAZ1B, RAN, AUP1, PRKCQ, FEZ2, ZBTB38, HELQ, METTL3, PPP2R5A, PPP4R3A, SDF2L1, SHKBP1, CHP1, SNX1, SCNM1,
61E3, HSPE1, NSDHL, BNIP3L, PRR13, KLF5, CEBPZ, AKT1, SPRR3, PHF20, SEPTIN9, MAN2B2, CRCT1, SRI, SORD, TOR1AIP2, DENR, IMP3, ARL4D, ERLEC1, CTPS1, CD83, CPT1B, LMTK1, INTS3,
SMTNL2, ALS2CL, FUT7, KLK9, BLTP3B, SBNO2, COL4A2, SFXN5, ZNF813, UBXN11, ITGA2, TIGD4, LRRCC1, HTRA1, WDR75, GAREM2, SLC25A18, KIAA0232, STK32B, ADAMTSL3, TINF2, DRC1, H3BLX2, PIP, ZFAND4,
ARHGEF18, COLGALT1, LAMTOR3, UNC45A, ATP1A1-AS1, ATP6V1B2, ERV3-1, ATP5IF1, DNAJB1, HDAC8, RPL34, F2RL1, MACF1, AVPI1, NT5C2, KCTD9, POLR2J, WWP1, LAPTM4B, H3-5, UBE2Z, FBXL12, ESD, SHISA3, TMEM126A,
CHD1L, LAMB4, SCN10A, GPC1, MAP2K3, NOL12, COPA, MSL1, RB1, CLNK, EXT1, IRF6, DDX59, DNAH6, SPTSSA, NDUFC1, DAG1, DSEL, PMEPA1, RPL8, TPMT, SYNE2, GADD45GIP1, H3-3A, RUSC1,
UBXN4, RTN4IP1, NAPRT, CCNH, SLC15A4, CAST, PDHB, REEP3, CD9, CCAR1, KRTAP3-2, KCTD12

Gene list: Bronchial_epithelial_cell
